Organism: Homo sapiens
Source: ChEA3 tissue library, other lower GI
Content: genes co-expressed with the factor in samples of this tissue

Co-expressed genes (300):
EHD2, GPC1, CLIP3, BGN, TCF7L1, PACS1, MRC2, DPF2, ZNF618, EFEMP2, PLPPR2, RUSC2, SSC5D, ZYX, PDGFRB, FSCN1, CD276, SERPINH1, PLOD1, PCDHGC3, MARVELD1, BMERB1, P3H1, CD248, RBPMS,
CTIF, FKBP10, SLC12A4, CYB5R3, GTF3C1, NCOR2, MFAP2, AHDC1, NXN, BMP1, FAM114A1, SAMD14, VASN, SLC16A2, FADS2, MMP2, MXRA8, CD99L2, DBN1, PCOLCE, MAP1A, PCGF2, GPSM1, DLGAP4, FBLN1,
CERCAM, TSPAN9, BCORL1, THY1, HSPB6, GNAI2, SLC39A13, AEBP1, IQSEC1, NUMBL, POLR2A, PLD3, XXYLT1, GLIS2, MAP4, GRINA, LRRC8A, PXDN, ISLR, AXL, SV2A, ADGRA2, PLXNA1, PIP5K1C, WIZ,
PPRC1, ECE1, TMEM109, TWIST2, GLI2, CHPF2, CDC42EP1, SEC61A1, MFGE8, UBAP2L, PLBD2, PPP1R18, CRABP2, HTRA1, AARS1, LOXL2, OTUD5, IGFBP4, ZBTB4, NAB2, CBS, TIMP2, ATN1, LYNX1, C14orf132,
PRKACA, B3GNT9, DENND2B, CAPZB, ADRA2C, ELK1, SHISA4, NPTXR, MRGPRF, CD99, FGD1, COL6A1, CTSF, PTK7, MEIS3, COL1A1, CNN2, MAGED1, ITGB5, ZFAND3, CHST14, TEAD2, CIZ1, CLSTN1, PEAR1,
MXRA7, ULK1, FAM43A, SCARF2, ARHGAP23, RNF187, SPON2, SCARA3, ADAMTS7, CLIP2, MYADM, CARM1, CUX1, SLC35B2, C6orf89, TSPAN5, FHL3, FBLN5, CRTAP, DUSP7, SLC4A3, TMEM119, RARG, PCDHGA12, FOXL2NB,
OLFML3, GLG1, HIC1, GAREM2, TP53I11, NRSN2, DDX24, ARMC9, UBE2I, FBXL7, SLC1A5, CKAP4, MARK4, TGFB1, DKK3, MAPRE3, LY6E, CREB3L2, COLGALT1, PKIG, CBX6, RNF24, MRTFA, ARHGEF40, OAF,
PIANP, P3H3, SH3PXD2A, EHD3, B4GALT2, SYPL2, TNFSF12, COL5A1, DCHS1, CD63, ZNF469, TCF3, NFATC4, MEGF8, SNPH, OLFML2A, CTSK, ZNF362, SGSH, SLC6A9, OSR2, SOX12, SH3PXD2B, LIMK1, ZDHHC8,
LRP1, TEAD3, TGFBI, NLGN2, ANGPTL2, RTL8C, STXBP1, LRRC20, MEF2D, TBL1X, ARHGEF2, TGFB1I1, NCKAP5L, KIF26B, VAT1, ATF4, ECM1, MFAP4, LOXL1, PIGT, CTF1, ADAMTS2, CNTNAP1, CIC, PAMR1,
SSBP3, ARHGAP1, FHL2, MOB3A, EPB41L1, PTMS, ZCCHC24, STMN3, FARP1, DVL2, DPYSL4, TAF6, KLHDC8B, CLPTM1, NOTCH3, P4HA2, GYPC, VEGFB, TMEM214, CEND1, ARHGEF17, SDK1, S1PR3, PBXIP1, VAX2,
LRPAP1, MBOAT7, USP39, MMP14, LRP3, CHST3, NECTIN2, GNA12, POMGNT2, KANK2, SH3GL1, RTN2, SEC16A, ABL1, CAMK1G, EVA1B, REEP2, GAMT, FOXRED2, SLC9A1, CREBBP, FOXL2, SHMT2, DENND2A, PDLIM7,
WWC3, PCDHGB7, SLC44A2, HCN2, RASA3, RNF216, UAP1L1, PTPN23, MASP1, KLHL29, ASAP1, VPS18, EFNB3, USB1, MXD4, IFFO1, CPT1C, NFIC, HNRNPUL1, TRAM2, RIPOR1, AFAP1, LTBP2, FAIM2, HS3ST3A1

Transcription factor: MECP2 (methyl-CpG binding protein 2)
